PHLDB1 (Homo sapiens): relations recorded in MSigDB transcription factor motif sets

PHLDB1 has its expression controlled by AR; CEBPB; HNF1A; MAZ; MEIS1; NHLH1; REPIN1; TFAP4; UBP1; ZBTB18.